Organism: Homo sapiens
Source: Harmonizome dataset HPO Gene-Disease Associations
Set type: phenotype
Association: gene-phenotype associations by mapping disease genes to disease phenotypes
Measurement: association by data aggregation

Genes (79):
- ACVRL1 (activin A receptor like type 1)
- MMACHC (metabolism of cobalamin associated C)
- MYD88 (MYD88 innate immune signal transduction adaptor)
- MTR (5-methyltetrahydrofolate-homocysteine methyltransferase)
- LMBRD1 (LMBR1 domain containing 1)
- CDAN1 (codanin 1)
- SRD5A3 (steroid 5 alpha-reductase 3)
- MTRR (5-methyltetrahydrofolate-homocysteine methyltransferase reductase)
- SMPD1 (sphingomyelin phosphodiesterase 1)
- RPS17 (ribosomal protein S17)
- SEC23B (SEC23 homolog B, COPII component)
- ATRX (ATRX chromatin remodeler)
- RPL5 (ribosomal protein L5)
- PHGDH (phosphoglycerate dehydrogenase)
- HK1 (hexokinase 1)
- DNAJC19 (DnaJ heat shock protein family (Hsp40) member C19)
- TPI1 (triosephosphate isomerase 1)
- PUS1 (pseudouridine synthase 1)
- IRX5 (iroquois homeobox 5)
- CUBN (cubilin)
- TCN2 (transcobalamin 2)
- ABCB7 (ATP binding cassette subfamily B member 7)
- ALAS2 (5'-aminolevulinate synthase 2)
- RMRP (RNA component of mitochondrial RNA processing endoribonuclease)
- UMPS (uridine monophosphate synthetase)
- WFS1 (wolframin ER transmembrane glycoprotein)
- FAS (Fas cell surface death receptor)
- PSMB8 (proteasome 20S subunit beta 8)
- ENG (endoglin)
- WAS (WASP actin nucleation promoting factor)
- RPL26 (ribosomal protein L26)
- MVK (mevalonate kinase)
- MMADHC (metabolism of cobalamin associated D)
- BPGM (bisphosphoglycerate mutase)
- CDIN1 (CDAN1 interacting nuclease 1)
- RPS7 (ribosomal protein S7)
- SBDS (SBDS ribosome maturation factor)
- SFXN4 (sideroflexin 4)
- RPL35A (ribosomal protein L35a)
- SLC19A2 (solute carrier family 19 member 2)
- YARS2 (tyrosyl-tRNA synthetase 2)
- AGGF1 (angiogenic factor with G-patch and FHA domains 1)
- HBA1 (hemoglobin subunit alpha 1)
- GDF2 (growth differentiation factor 2)
- RPS26 (ribosomal protein S26)
- ALDOA (aldolase, fructose-bisphosphate A)
- ISCU (iron-sulfur cluster assembly enzyme)
- AMN (amnion associated transmembrane protein)
- RPS14 (ribosomal protein S14)
- RPS24 (ribosomal protein S24)
- RPS19 (ribosomal protein S19)
- FTCD (formimidoyltransferase cyclodeaminase)
- HBA2 (hemoglobin subunit alpha 2)
- CASP10 (caspase 10)
- HBB (hemoglobin subunit beta)
- HBG1 (hemoglobin subunit gamma 1)
- TF (transferrin)
- KLF1 (KLF transcription factor 1)
- FASLG (Fas ligand)
- SMAD4 (SMAD family member 4)
- RPS10 (ribosomal protein S10)
- RPS29 (ribosomal protein S29)
- STK11 (serine/threonine kinase 11)
- HPRT1 (hypoxanthine phosphoribosyltransferase 1)
- ANKRD11 (ankyrin repeat domain 11)
- SLC46A1 (solute carrier family 46 member 1)
- CBLIF (cobalamin binding intrinsic factor)
- RPL11 (ribosomal protein L11)
- FECH (ferrochelatase)
- TMPRSS6 (transmembrane serine protease 6)
- COX4I2 (cytochrome c oxidase subunit 4I2)
- LCRB
- GATA1 (GATA binding protein 1)
- RPL15 (ribosomal protein L15)
- HBD (hemoglobin subunit delta)
- DHFR (dihydrofolate reductase)
- WIPF1 (WAS/WASL interacting protein family member 1)
- LPIN2 (lipin 2)
- LCAT (lecithin-cholesterol acyltransferase)

Gene set: anemia of inadequate production
A kind of anemia characterized by inadequate production of erythrocytes. (Human Phenotype Ontology, HP_0010972)
Link: http://compbio.charite.de/hpoweb/showterm?id=HP:0010972
